Disease: Progressive microcephaly-seizures-cortical blindness-developmental delay syndrome
Species: Homo sapiens
Database: Orphanet rare diseases and associated genes
Description: Progressive microcephaly-seizures-cortical blindness-developmental delay syndrome is a rare, genetic, neuro-ophthalmological syndrome characterized by post-natal, progressive microcephaly and early-onset seizures, associated with delayed global development, bilateral cortical visual impairment and moderate to severe intellectual disability. Additional manifestations include short stature, generalized hypotonia and pulmonary complications, such as recurrent respiratory infections and bronchiectasis. Auditory and metabolic screenings are normal.
Identifier: ORPHA:477814
Parent terms: is a Syndrome with microcephaly as a major feature; is a Rare syndromic intellectual disability without multiple congenital anomalies/dysmorphic syndrome; is a Rare genetic ophthalmic disorder with cortical involvement; is a Syndrome with combined immunodeficiency; is a Rare ophthalmic disorder with cortical involvement

Associated genes (1):
- DIAPH1 (diaphanous related formin 1): disease-causing germline mutation(s) (loss of function), PMID:24781755 PMID:2643574
